# mitochondrial respirasome assembly

Organism: Macaca mulatta
Source: Gene Ontology annotations
Aspect: biological process
Evidence codes: IBA biological aspect of ancestor; IEA electronic annotation

The aggregation, arrangement and bonding together of respiratory enzyme complexes I, III and IV of the mitochondrial inner membrane to form a large supercomplex.

Genes annotated directly (4):
- HIGD1B (HIG1 hypoxia inducible domain family member 1B): involved in, IBA
- HIGD1C (HIG1 hypoxia inducible domain family member 1C): involved in, IBA
- HIGD2A (HIG1 hypoxia inducible domain family member 2A): involved in, IBA
- PL-5283: involved in, IEA

Identifier: GO:0097250
Synonyms: mitochondrial respiratory chain supercomplex assembly; mitochondrial respiratory supercomplex assembly
Parent terms: is a mitochondrion organization; is a mitochondrial respiratory chain complex assembly
